Organism: Homo sapiens
Source: Harmonizome dataset GeneRIF Biological Term Annotations
Set type: biological term
Association: gene-biological term associations from literature-supported statements describing functions of genes
Measurement: association by literature curation

Genes (248):
ABCB1, ADAM10, ADAM17, ADRB1, ADRB2, AGER, AGT, AGTR1, AKT1, AKT1S1, ANXA2, APBB2, APC, APP, APPL1, APPL2, AR, ARF1, ARHGDIB, ARHGEF17, ARHGEF25, ARHGEF9, ARL1, B3GAT1, BAIAP2,
BCAR1, BCL2L1, BDKRB2, BMI1, BRAF, C3, C4BPA, CALB2, CALR, CAMP, CASP9, CCL2, CCNE1, CD14, CD40, CD47, CD80, CDC42, CDH1, CDK2, CDKN1A, CDKN1B, CEBPD, COL1A1, COL1A2,
COL3A1, CREB1, CSPG4, CTAG1B, CTNNB1, CTNND1, CXCL8, CXCR1, DIAPH1, DICER1, DNMBP, DNMT1, EDN1, EDNRB, EGFR, EIF4EBP1, EIF6, EOMES, EPHA2, ERCC1, ERCC2, ESR1, ETS1, EXOC2, EXOC8,
F3, FBXW7, FERMT3, FGF2, FLT1, FMNL2, FSCN1, GABBR1, GADD45A, GATA6, GBP1, GBP2, GJA1, GLUD1, GNAQ, GNB1, GNB3, GNRH1, GNRH2, GOSR2, GPHN, GRB2, HBA1, HEYL, HIF1A,
HLA-G, HMGB1, HOPX, HPSE2, HRAS, ICAM1, ID1, ID3, IFNA1, IFNB1, IFT54, IL17A, IL1B, IL21, IL6ST, INPP5D, IRS1, IRS2, JUN, KCNJ3, KCNJ5, KCNJ6, KCTD11, KISS1, KLRC2,
KRAS, LATS2, LCN2, LEF1, LGALS8, MAP2K1, MAPK1, MAPK14, MAPK3, MAPK7, MCL1, MDK, MET, MICA, MIR10B, MIR128-1, MIR21, MMP3, MR1, MST1, MTOR, NANOG, NFATC2, NFKB1, NHERF2,
NOD1, NOTCH1, NT5C2, OPA1, P2RY12, PACS2, PAK1, PARN, PATJ, PAX3, PDCD4, PDK2, PDPK1, PGR, PHLPP1, PHLPP2, PI4KB, PIK3C3, PIK3CA, PIK3CG, PIK3R6, PLA2G4A, PLCB3, POSTN, PRAG1,
PRKCA, PRKCD, PRKCZ, PTEN, PTGS2, PTK2, PTK6, PXN, RAB11A, RAB5A, RAB7A, RAC1, RACK1, RALA, RAPGEF3, RASSF5, RB1, RDX, RHOA, RHOB, RHOD, RHOF, RHOG, RHOQ, RHOV,
RICTOR, RNASEL, ROCK1, RORC, RP2, RPS6, RPS6KA3, RPS6KB1, RPS6KB2, SCN1A, SELP, SENP1, SEPTIN2, SERPINE2, SHC1, SHH, SIRT1, SMAD2, SMAD3, SMAD4, SNX2, SNX4, SPP1, SRC, SST,
TBX21, TCF7L2, TGFB1, TGM2, TIAM1, TLR2, TNF, TNFRSF12A, TNFSF12, TOB1, TP53, TRAF3, TRPM2, USP6, VAV2, VCAM1, VEGFA, VWF, WAPL, WASL, WWOX, WWTR1, YAP1

Set: effectors
